GO term: response to symbiotic bacterium
Species: Arabidopsis thaliana
Database: Gene Ontology annotations
Description: Any process that results in a change in state or activity of a cell or an organism (in terms of movement, secretion, enzyme production, gene expression, etc.) as a result of a stimulus from a symbiotic bacterium, a bacterium living in close physical association with another organism.
Identifier: GO:0009609
Synonyms: response to symbiotic bacteria
Parent terms: is a response to symbiont; is a response to bacterium
Aspect: biological process
Evidence codes: IEP expression pattern

Genes annotated directly (2):
- HR4 (homolog of RPW8 4): involved in, IEP PMID:22942755
- LTI78 (low-temperature-responsive protein 78 (LTI78) / desiccation-responsive protein 29A (RD29A)): involved in, IEP PMID:24598995
